Compound: Cromakalim
Species: Homo sapiens
Database: DSigDB
Evidence: PubChem bioassay activity

Targets (1):
- CYP1A2 (cytochrome P450 family 1 subfamily A member 2)
